Organism: Homo sapiens
Source: Harmonizome dataset PFOCR Pathway Figure Associations 2024
Set type: pathway
Association: protein-pathway associations extracted from figures in published literature
Measurement: association by literature curation

Genes (10):
MIEF2 PCSK9 SCAP PTEN LDLR TNF ABCA1 HMGCR ABCG1 MTOR

Set: PMC10545798__F6
Internal and external factor regulation of cholesterol metabolism (Pathway Figure Optical Character Recognition, )
Study: PMC10545798
Link: https://pfocr.wikipathways.org/figures/PMC10545798__F6.html
